Set: PMC4450324-bcj201517x5.xlsx-Sheet1-Down-regulated Molecules
Species: Homo sapiens
Database: Enrichr library Rummagene signatures
Study: PMC4450324
Set type: gene sets mined from supplementary tables of open-access papers
Resource: https://rummagene.com/

Labelled down (14):
- CCL18 (C-C motif chemokine ligand 18)
- CCL3 (C-C motif chemokine ligand 3)
- CCL3L1 (C-C motif chemokine ligand 3 like 1)
- CCL3L3 (C-C motif chemokine ligand 3 like 3)
- CD52 (CD52 molecule)
- CKAP4 (cytoskeleton associated protein 4)
- CYP27A1 (cytochrome P450 family 27 subfamily A member 1)
- FBP1 (fructose-bisphosphatase 1)
- GREM1 (gremlin 1, DAN family BMP antagonist)
- HBB (hemoglobin subunit beta)
- HBD (hemoglobin subunit delta)
- IL1RN (interleukin 1 receptor antagonist)
- LGMN (legumain)
- MMP9 (matrix metallopeptidase 9)
